En1 (engrailed 1)
Mus musculus, RegNetwork

Targets (156):
4930487H11Rik, 4930544D05Rik, 6330418K02Rik, 6820408C15Rik, A330048O09Rik, A930003O13Rik, Aftph, Ap1g2, Arhgap5, Arid2, Asf1a, B930018H19Rik, Bach1, BC051537, Brd4, C8g, Cacna1c, Cacng2, Ccdc138, Chd4, Cic, Cimip6, Cnksr2, Cntf, Cntn4,
Dhrs11, Dkk1, Dnm1l, Dusp3, Elavl4, Exog, Fam163a, Fancd2, Fgfr3, Fmo3, Foxred1, Galns, Gas5, Gas7, Gga3, Glce, Gm10069, Gm12522, Gm20554, Gm4827, Gmfg, Gpr152, Has2os, Hectd2, Hexim2,
Hikeshi, Hoxd11, Ikzf3, Il4, Jun, Kbtbd8, Klhl14, Krtcap2, Ksr2, Lingo4, Mecom, Mettl26, Mir1190, Mir1306, Mir1893, Mir1904, Mir1966, Mir2139, Mir28c, Mir3470a, Mir5119, Mir5129, Mir6361, Mir6395, Mir6414,
Mlh1, mmu-miR-1306-3p, mmu-miR-1306-5p, mmu-miR-146a-3p, mmu-miR-146a-5p, mmu-miR-1966-3p, mmu-miR-1966-5p, mmu-miR-196b-3p, mmu-miR-196b-5p, mmu-miR-301a-3p, mmu-miR-301a-5p, mmu-miR-3060-3p, mmu-miR-3060-5p, mmu-miR-3065-3p, mmu-miR-3065-5p, mmu-miR-465b-3p, mmu-miR-465b-5p, mmu-miR-465c-3p, mmu-miR-465c-5p, mmu-miR-5117-3p, mmu-miR-5117-5p, mmu-miR-5129-3p, mmu-miR-5129-5p, mmu-miR-680, Msmp,
Nadk, Neurl2, Nkx2-2os, Nlgn3, Nop9, Nphp1, Nrxn3, Nsun2, Ntf3, Obsl1, Odam, Ogt, Olfml3, Or10g1b, P3h4, Pcdhgb4, Pcdhgb5, Phf21a, Pnrc2, Pofut1, Ppil6, Praf2, Prkacb, Prpf3, Ptchd1,
Qrsl1, Rap2c, Rasa2, Rgs1, Rhobtb2, Rnf123, Rnf167, Rras, Sbk3, Sec22b, Sh3kbp1, Shld2, Siae, Sltm, Snord47, Spcs2, Spef1, Sync, Tia1, Trim45, Tubgcp2, Ube2r2, Ubr2, Uros, Wrn,
Zc3h12b, Zc3h18, Zfp467, Zfp652os, Zfp740, Zranb1
